# ARNTL (basic helix-loop-helix ARNT like 1)

Organism: Homo sapiens
Source: ChEA3 tissue library, hematopoietic
Content: genes co-expressed with the factor in samples of this tissue

Co-expressed genes (300):
HMGA1P7, CORT, TMEM178A, SRSF9P1, GALNT8, MRPS33P2, OR2L13, AC019206.1, IGHVII-60-1, PCDH12, ZNF502, PHACTR2P1, RP11-44N17.1, METTL18, UCK1, RIPK3, ZSWIM6, TMEM273, SMTNL1, NDUFAF5, CCDC134, YEATS2, RNF113B, PLAG1, SLC25A17,
GAPDHP57, RP4-814D15.1, KCTD3, DHDH, HMGB1P18, RPS17P14, PHF8, SSR1, RNF212, ERI1, RP11-585F1.6, RP11-640A1.4, AC063976.1, RP11-1360M22.10, MTND4LP25, AC007967.3, OR6F1, FAHD2P1, RP11-468N14.10, RP11-95P2.4, AC005105.2, KRT18P32, AC004840.8, CFAP61, VN1R90P,
RP11-162I7.2, HNF1B, HSPA8P17, ZNF174, PRAMEF32P, HSPA8P20, TMIGD1, CTB-14A14.2, SUOX, RP11-486E2.1, GLUD1, LDB3, PIGB, TAFAZZIN, PAICSP6, OR51N1P, TRBV26, STAG1, OR4H12P, RPL31P33, NBPF20, ZKSCAN8P2, ENPEP, RP11-211N8.3, ZSWIM5P1,
PUDP, TMEM94, BAHD1, CRIP1P2, SLFN11, RP3-418A9.3, LYPLA1P1, PDK1, KRT8P47, GUSBP1, DDX28, UBASH3B, MAGEE1, AGGF1P4, CHEK1, CYP2U1, BICD1, NAXD, TTTY25P, CTD-3051L14.13, MRAP, PIAS3, BAGE2, AC139712.2, RP11-167P22.5,
NR1H5P, IGKV2D-24, RP11-304C12.4, PTPRR, PPP2CB, PKD1L3, MTND4P1, PLA2G2C, FAM219A, CTD-2619J13.1, PCDHB17P, BOLA3P1, RP11-822E23.6, MAN1A2, DLAT, MTND2P29, PRR14L, RFX4, THADA, KLF18, PROP1, SS18L2P2, AC004980.9, AC004899.3, RP11-33E24.3,
PSMA6, UBA52P7, RP13-395E19.2, RP11-189G24.2, PSTK, ZNF839, AGGF1, TRIM68, SERPINI1, AC062016.1, WFDC12, AC104389.32, TOGARAM2, ALOX15P2, EXTL2P1, SVOP, SNX29P1, RAB3C, RPS16P8, CAPN14, ALKBH6, PRAMEF14, PRCD, DZIP1, RCC2P6,
S100Z, PPARGC1B, CD28, PABPC5, RP11-787D11.1, CYP51A1P2, AF013593.1, CLDN3, AC018867.1, ZNF385B, N4BP1, AC092578.1, ZKSCAN2, AC105342.1, CAPZA2, ZCCHC7, EFCAB7, SLC39A12, NLRP9, ODF2L, TUSC1, RP11-530N7.2, RP11-572M11.2, KCNB1, TEX101,
TTC3, GMPPB, FAM13B, RPL36AP29, TMEM221, ASB5, KIDINS220, DYRK1A, SIK2, DPF3, HMGN2P36, ANKRD26P2, MARK3, AKAIN1, STK26, RP11-522B15.6, H2BC2P, ERCC3, AC087651.2, IAPP, SPRING1, CREB1, AC016717.1, CPAP, NRBF2,
LCP1, RP11-241F15.9, AC000367.1, CTA-215D11.4, TRIM6-TRIM34, FXR1, PEBP1P2, NUTF2, EEF1B2P3, INCENP, DEPDC4, PDZD11, CT45A8, RP11-667K14.8, NRBP1, ST20, TRIM34, RP5-837M10.1, LL0XNC01-131B10.2, SLC35A1, HNRNPA1P13, DNMT1, INKA1, CCNYL1, ABCB8,
CRK, USP31, RP11-191A15.2, SLC5A4P1, GLI2, CT45A9, TNS3, PEMT, CCDC150, PHF12, RP11-475E11.9, FRMPD4, CRADD, TESPA1, DNAH6, TRAPPC12, RPP30, NPHP4, CELF1, TFCP2L1, PRPF38A, OR2A9P, TFIP11, GAS7, IGHV3-72,
PGAM1P5, YBX1P4, OVGP1, VDAC3P1, AC108059.2, TRIM49B, FBXO36, PAX3, MECOM, STK3, ZBTB16, DDB2, GLRA2, RP11-330L19.2, RRAS2, RP11-363H12.1, ENTPD7, AC104451.2, CIAO2A, TAS2R18P, INSYN2A, BOD1L1, CTBP2P1, DGAT2, CYB5R1,
MAPK7, ATAD3B, GGA1, NOL4, NUP42, RP11-793H13.12, TBX19, SATB1, CASP1, CDKN3, RPL7AP57, PRAMEF1, HTN3, PEX11B, CNTNAP3B, ENKD1, MTHFD2P6, IARS2, SRPK2, AARSD1, CTC-287O8.1, DPPA2, RNF31, TPPP2, ARMC8
